Relations of Homo sapiens SLBP in curated interaction databases, through Pathway Commons

SLBP interacts with AAGAB (IntAct) [PMID 28877994]; AAK1 (IntAct) [PMID 28877994]; AASDHPPT (IntAct) [PMID 28877994]; ABLIM1 (IntAct) [PMID 28877994]; ACAA1 (IntAct) [PMID 28877994]; ACAD11 (BioGRID) [PMID 33961781]; ACAT1 (IntAct) [PMID 28877994]; ACLY (IntAct) [PMID 28877994]; ACTC1 (IntAct) [PMID 28877994]; ACTG1 (IntAct) [PMID 28877994]; ACTL8 (IntAct) [PMID 28877994]; ACTN1 (IntAct) [PMID 28877994]; ACTN4 (IntAct) [PMID 28877994]; ACTR1A (IntAct) [PMID 28877994]; ACTR2 (IntAct) [PMID 28877994]; ACTR3 (IntAct) [PMID 28877994]; ADA (IntAct) [PMID 28877994]; ADD1 (IntAct) [PMID 28877994]; ADD3 (IntAct) [PMID 28877994]; ADRM1 (IntAct) [PMID 28877994]; AGO2 (IntAct) [PMID 28877994]; AHCY (IntAct) [PMID 28877994]; AHNAK (IntAct) [PMID 28877994]; AHSA1 (IntAct) [PMID 28877994]; AIMP1 (IntAct) [PMID 28877994].
SLBP interacts with AIMP2 (IntAct) [PMID 28877994]; ALDOA (IntAct) [PMID 28877994]; ALPG (IntAct) [PMID 28877994]; ALPI (IntAct) [PMID 28877994]; ANXA2 (IntAct) [PMID 28877994]; ANXA7 (IntAct) [PMID 28877994]; AP1B1 (IntAct) [PMID 28877994]; AP1G1 (IntAct) [PMID 28877994]; AP1M1 (IntAct) [PMID 28877994]; AP1M2 (IntAct) [PMID 28877994]; AP2A1 (IntAct) [PMID 28877994]; AP2A2 (IntAct) [PMID 28877994]; AP2B1 (IntAct) [PMID 28877994]; AP2M1 (IntAct) [PMID 28877994]; APOBEC3F (IntAct) [PMID 28877994]; APOE (IntAct) [PMID 28877994]; ARFGAP1 (IntAct) [PMID 28877994]; ARPC1A (IntAct) [PMID 28877994]; ARPC1B (IntAct) [PMID 28877994]; ARPC2 (IntAct) [PMID 28877994]; ASH2L (IntAct) [PMID 28877994]; ATP1A1 (IntAct) [PMID 28877994]; ATP1B3 (IntAct) [PMID 28877994]; ATP6AP1 (IntAct) [PMID 28877994]; ATP6V0A1 (IntAct) [PMID 28877994].
SLBP interacts with ATP6V0D1 (IntAct) [PMID 28877994]; ATP6V1A (IntAct) [PMID 28877994]; ATP6V1C1 (IntAct) [PMID 28877994]; ATXN2L (IntAct) [PMID 28877994]; AURKA (IntAct/BioGRID) [PMID 28877994, 32989298]; BAG5 (IntAct) [PMID 28877994]; BASP1 (IntAct) [PMID 28877994]; BIN1 (IntAct) [PMID 28877994]; BMP2K (IntAct) [PMID 28877994]; BOD1L1 (IntAct) [PMID 28877994]; BST2 (IntAct) [PMID 28877994]; BUB3 (IntAct) [PMID 28877994]; BZW1 (IntAct) [PMID 28877994]; C10orf88 (IntAct) [PMID 28877994]; C1QBP (IntAct) [PMID 28877994]; C1orf198 (IntAct) [PMID 28877994]; C1orf35 (IntAct) [PMID 28877994]; CADM1 (IntAct) [PMID 28877994]; CALCOCO1 (IntAct) [PMID 28877994]; CALCOCO2 (IntAct) [PMID 28877994]; CALD1 (IntAct) [PMID 28877994]; CALR (IntAct) [PMID 28877994]; CAPRIN1 (IntAct) [PMID 28877994]; CAPZA1 (IntAct) [PMID 28877994]; CAPZA2 (IntAct) [PMID 28877994].
SLBP interacts with CASK (IntAct) [PMID 28877994]; CCAR2 (IntAct) [PMID 28877994]; CCNA2 (BioGRID) [PMID 27773672, 28118078]; CCNF (BioGRID) [PMID 27773672, 28118078]; CCNY (IntAct) [PMID 28877994]; CCT3 (IntAct) [PMID 28877994]; CCT5 (IntAct) [PMID 28877994]; CCT6A (IntAct) [PMID 28877994]; CCT8 (IntAct) [PMID 28877994]; CD2AP (IntAct) [PMID 28877994]; CD55 (IntAct) [PMID 28877994]; CDCA3 (IntAct) [PMID 28877994]; CDH1 (IntAct) [PMID 28877994]; CDK1 (BioGRID) [PMID 18490441, 27773672]; CDK2 (BioGRID) [PMID 18490441, 27773672]; CDK4 (IntAct/BioGRID) [PMID 22094256]; CDK6 (IntAct/BioGRID) [PMID 22094256]; CEBPA (IntAct) [PMID 28877994]; CFL1 (IntAct) [PMID 28877994]; CGN (IntAct) [PMID 28877994]; CHMP4B (IntAct) [PMID 28877994]; CHORDC1 (IntAct) [PMID 28877994]; CIAO1 (IntAct) [PMID 28877994]; CIAPIN1 (IntAct) [PMID 28877994]; CKAP4 (IntAct) [PMID 28877994].
SLBP interacts with CKB (IntAct) [PMID 28877994]; CLDND1 (IntAct) [PMID 28877994]; CLINT1 (IntAct) [PMID 28877994]; CLNS1A (IntAct) [PMID 28877994]; CLTA (IntAct) [PMID 28877994]; CLTB (IntAct) [PMID 28877994]; CLTC (IntAct) [PMID 28877994]; CLU (IntAct) [PMID 28877994]; CMAS (IntAct) [PMID 28877994]; CNN2 (IntAct) [PMID 28877994]; CNN3 (IntAct) [PMID 28877994]; CNP (IntAct) [PMID 28877994]; CNTN4 (IntAct) [PMID 28877994]; COBL (IntAct) [PMID 28877994]; COBLL1 (IntAct) [PMID 28877994]; COIL (BioGRID) [PMID 34079125]; COPG1 (IntAct) [PMID 28877994]; COPS3 (IntAct) [PMID 28877994]; COPS4 (IntAct) [PMID 28877994]; CORO1B (IntAct) [PMID 28877994]; CORO1C (IntAct) [PMID 28877994]; CPNE1 (IntAct) [PMID 28877994]; CPSF3 (IntAct/BioGRID) [PMID 27203182, 28877994]; CRACD (IntAct) [PMID 28877994]; CRKL (IntAct) [PMID 28877994].
SLBP interacts with CSNK1A1 (IntAct) [PMID 28877994]; CSNK1D (IntAct) [PMID 28877994]; CSNK1G3 (IntAct) [PMID 28877994]; CSNK2A1 (IntAct/BioGRID) [PMID 18490441, 27773672, 28877994]; CSNK2A2 (BioGRID) [PMID 27773672]; CSTF3 (BioGRID) [PMID 27203182]; CTIF (BioGRID) [PMID 27773672, 28118078]; CTNNA1 (IntAct) [PMID 28877994]; CTNNB1 (IntAct) [PMID 28877994]; CTNND1 (IntAct) [PMID 28877994]; CTTN (IntAct) [PMID 28877994]; CUL1 (BioGRID) [PMID 27773672]; CUL2 (BioGRID) [PMID 28118078]; CUL4A (BioGRID) [PMID 27203182, 27254819]; CXADR (IntAct) [PMID 28877994]; CXXC1 (IntAct) [PMID 28877994]; DAB2 (IntAct) [PMID 28877994]; DBN1 (IntAct) [PMID 28877994]; DCAF11 (BioGRID) [PMID 27203182, 27254819]; DCAF7 (IntAct) [PMID 28877994]; DCP1A (IntAct) [PMID 28877994]; DCP1B (IntAct) [PMID 28877994]; DCUN1D3 (IntAct) [PMID 28877994]; DDB1 (BioGRID) [PMID 27203182]; DDX1 (IntAct) [PMID 28877994].
SLBP interacts with DDX17 (IntAct) [PMID 28877994]; DDX20 (IntAct) [PMID 28877994]; DDX21 (IntAct) [PMID 28877994]; DDX3X (IntAct) [PMID 28877994]; DDX41 (IntAct) [PMID 28877994]; DDX42 (IntAct) [PMID 28877994]; DDX5 (IntAct) [PMID 28877994]; DDX6 (IntAct) [PMID 28877994]; DENND1A (IntAct) [PMID 28877994]; DHCR7 (IntAct) [PMID 28877994]; DHPS (IntAct) [PMID 28877994]; DHX15 (IntAct/BioGRID) [PMID 27203182, 28877994]; DICER1 (IntAct) [PMID 28877994]; DLG1 (IntAct) [PMID 28877994]; DLST (IntAct) [PMID 28877994]; DNAJA1 (IntAct) [PMID 28877994]; DNAJA2 (IntAct) [PMID 28877994]; DNAJA3 (IntAct) [PMID 28877994]; DNAJB1 (IntAct) [PMID 28877994]; DNAJB11 (IntAct) [PMID 28877994]; DNAJB12 (IntAct) [PMID 28877994]; DNAJB2 (IntAct) [PMID 28877994]; DNMBP (IntAct) [PMID 28877994]; DPP4 (IntAct) [PMID 28877994]; DRG1 (IntAct) [PMID 28877994].
SLBP interacts with DSG2 (IntAct) [PMID 28877994]; DSP (IntAct) [PMID 28877994]; EDC3 (IntAct) [PMID 28877994]; EDC4 (IntAct) [PMID 28877994]; EEF1A1 (IntAct) [PMID 28877994]; EEF1D (IntAct) [PMID 28877994]; EEF1G (IntAct) [PMID 28877994]; EEF2 (IntAct) [PMID 28877994]; EHD1 (IntAct) [PMID 28877994]; EIF2S1 (IntAct) [PMID 28877994]; EIF3A (IntAct) [PMID 28877994]; EIF3B (IntAct) [PMID 28877994]; EIF3D (IntAct) [PMID 28877994]; EIF3G (IntAct) [PMID 28877994]; EIF3H (IntAct) [PMID 28877994]; EIF3I (IntAct) [PMID 28877994]; EIF3J (IntAct) [PMID 28877994]; EIF3M (IntAct) [PMID 28877994]; EIF4A1 (IntAct) [PMID 28877994]; EIF4A3 (IntAct) [PMID 28877994]; EIF4B (IntAct) [PMID 28877994]; EIF4ENIF1 (IntAct) [PMID 28877994]; EIF4G1 (BioGRID) [PMID 27773672]; ELAVL1 (IntAct) [PMID 28877994]; EMD (IntAct) [PMID 28877994].
SLBP interacts with EML4 (IntAct) [PMID 28877994]; EMP2 (IntAct) [PMID 28877994]; EP300 (BioGRID) [PMID 33742100]; EPB41L1 (IntAct) [PMID 28877994]; EPB41L2 (IntAct) [PMID 28877994]; EPB41L5 (IntAct) [PMID 28877994]; EPCAM (IntAct) [PMID 28877994]; EPHA4 (IntAct) [PMID 31413325]; EPN1 (IntAct) [PMID 28877994]; EPN3 (IntAct) [PMID 28877994]; EPRS1 (IntAct) [PMID 28877994]; EPS15 (IntAct) [PMID 28877994]; EPS15L1 (IntAct) [PMID 28877994]; EPS8L2 (IntAct) [PMID 28877994]; EPSTI1 (IntAct) [PMID 28877994]; ERAL1 (IntAct) [PMID 28877994]; ERI1 (IntAct/DIP/BioGRID) [PMID 14536070, 23329046]; ERLIN1 (IntAct) [PMID 28877994]; ERLIN2 (IntAct) [PMID 28877994]; ERP44 (IntAct) [PMID 28877994]; EXOSC7 (IntAct) [PMID 28877994]; EXOSC8 (IntAct) [PMID 28877994]; EZR (IntAct) [PMID 28877994]; FAM221A (IntAct) [PMID 28877994]; FARP1 (IntAct) [PMID 28877994].
SLBP interacts with FASN (IntAct) [PMID 28877994]; FBXO22 (IntAct) [PMID 28877994]; FCHO2 (IntAct) [PMID 28877994]; FDFT1 (IntAct) [PMID 28877994]; FEM1A (BioGRID) [PMID 28118078, 33961781]; FEM1B (BioGRID) [PMID 28118078]; FEM1C (BioGRID) [PMID 28118078]; FH (IntAct) [PMID 28877994]; FLII (IntAct) [PMID 28877994]; FLNA (IntAct) [PMID 28877994]; FLOT1 (IntAct) [PMID 28877994]; FLOT2 (IntAct) [PMID 28877994]; FMNL2 (IntAct) [PMID 28877994]; FMR1 (IntAct) [PMID 28877994]; FN3K (IntAct) [PMID 28877994]; FOLR1 (IntAct) [PMID 28877994]; FUS (IntAct) [PMID 28877994]; FXR1 (IntAct) [PMID 28877994]; FZR1 (BioGRID) [PMID 33306668]; G3BP1 (IntAct) [PMID 28877994]; G3BP2 (IntAct) [PMID 28877994]; GAK (IntAct) [PMID 28877994]; GANAB (IntAct) [PMID 28877994]; GAPDH (IntAct) [PMID 28877994]; GATAD1 (BioGRID) [PMID 33961781].
SLBP interacts with GDI2 (IntAct) [PMID 28877994]; GEMIN2 (IntAct) [PMID 28877994]; GEMIN4 (IntAct) [PMID 28877994]; GEMIN5 (IntAct) [PMID 28877994]; GEMIN8 (IntAct) [PMID 28877994]; GGH (IntAct) [PMID 28877994]; GIPC1 (IntAct) [PMID 28877994]; GJA1 (IntAct) [PMID 28877994]; GLDC (IntAct) [PMID 28877994]; GLG1 (IntAct) [PMID 28877994]; GLRX3 (IntAct) [PMID 28877994]; GNA11 (IntAct) [PMID 28877994]; GNA13 (IntAct) [PMID 28877994]; GNAI2 (IntAct) [PMID 28877994]; GNAI3 (IntAct) [PMID 28877994]; GNAQ (IntAct) [PMID 28877994]; GNAS (IntAct) [PMID 28877994]; GNB1 (IntAct) [PMID 28877994]; GNB2 (IntAct) [PMID 28877994]; GNPDA1 (IntAct) [PMID 28877994]; GOLGA8G (BioGRID) [PMID 33961781]; GPC1 (IntAct) [PMID 28877994]; GPC3 (IntAct) [PMID 28877994]; GPRC5A (IntAct) [PMID 28877994]; GPRC5C (IntAct) [PMID 28877994].
SLBP interacts with GRHPR (IntAct/BioGRID) [PMID 24981860]; GSN (IntAct) [PMID 28877994]; GSTM3 (IntAct/BioGRID) [PMID 26186194, 28514442, 33961781]; GTF2I (IntAct) [PMID 28877994]; GULP1 (IntAct) [PMID 28877994]; H1-2 (IntAct) [PMID 28877994]; H1-5 (IntAct) [PMID 28877994]; H2BC10 (IntAct/BioGRID) [PMID 25281560]; H2BC4 (IntAct/BioGRID) [PMID 25281560]; H2BC6 (IntAct/BioGRID) [PMID 25281560]; H2BC7 (IntAct/BioGRID) [PMID 25281560]; H2BC8 (IntAct/BioGRID) [PMID 25281560]; HADHA (IntAct) [PMID 28877994]; HADHB (IntAct) [PMID 28877994]; HCFC1 (IntAct) [PMID 28877994]; HDLBP (IntAct) [PMID 28877994]; HELZ (IntAct) [PMID 28877994]; HIP1 (IntAct) [PMID 28877994]; HLA-A (IntAct) [PMID 28877994]; HNRNPA0 (IntAct) [PMID 28877994]; HNRNPA1 (IntAct) [PMID 28877994]; HNRNPA2B1 (IntAct) [PMID 28877994]; HNRNPA3 (IntAct) [PMID 28877994]; HNRNPAB (IntAct) [PMID 28877994]; HNRNPC (IntAct) [PMID 28877994].
SLBP interacts with HNRNPD (IntAct) [PMID 28877994]; HNRNPDL (IntAct) [PMID 28877994]; HNRNPF (IntAct) [PMID 28877994]; HNRNPH3 (IntAct) [PMID 28877994]; HNRNPK (IntAct) [PMID 28877994]; HNRNPL (IntAct) [PMID 28877994]; HNRNPM (IntAct) [PMID 28877994]; HSD17B4 (IntAct) [PMID 28877994]; HSDL2 (IntAct) [PMID 28877994]; HSP90AA1 (IntAct) [PMID 28877994]; HSP90AB1 (IntAct) [PMID 28877994]; HSP90B1 (IntAct) [PMID 28877994]; HSPA1A (IntAct) [PMID 28877994]; HSPA1B (IntAct) [PMID 28877994]; HSPA5 (IntAct) [PMID 28877994]; HSPA8 (IntAct) [PMID 28877994]; HSPA9 (IntAct) [PMID 28877994]; HSPBP1 (IntAct) [PMID 28877994]; HSPD1 (IntAct) [PMID 28877994]; HSPH1 (IntAct) [PMID 28877994]; HYCC1 (IntAct) [PMID 28877994]; IARS1 (IntAct) [PMID 28877994]; IDH1 (IntAct) [PMID 28877994]; IGF2BP1 (IntAct) [PMID 28877994]; IGF2BP2 (IntAct) [PMID 28877994].
SLBP interacts with IGF2BP3 (IntAct) [PMID 28877994]; ILF2 (IntAct) [PMID 28877994]; INPP5A (IntAct) [PMID 28877994]; IQGAP1 (IntAct) [PMID 28877994]; ITM2B (IntAct) [PMID 28877994]; JUP (IntAct) [PMID 28877994]; KCTD3 (IntAct) [PMID 28877994]; KHDRBS1 (IntAct) [PMID 28877994]; KHSRP (IntAct) [PMID 28877994]; KIF5B (IntAct) [PMID 28877994]; KIN (IntAct) [PMID 28877994]; KPNA1 (IntAct) [PMID 28877994]; KPNA3 (IntAct) [PMID 28877994]; KPNB1 (IntAct) [PMID 28877994]; LACTB (IntAct) [PMID 28877994]; LAD1 (IntAct) [PMID 28877994]; LARP1 (IntAct) [PMID 28877994]; LARP7 (BioGRID) [PMID 29845934]; LASP1 (IntAct) [PMID 28877994]; LDHA (IntAct) [PMID 28877994]; LDHB (IntAct) [PMID 28877994]; LGALS8 (IntAct) [PMID 28877994]; LHPP (BioGRID) [PMID 33961781]; LIMA1 (IntAct) [PMID 28877994]; LIMCH1 (IntAct) [PMID 28877994].
SLBP interacts with LMNA (IntAct) [PMID 28877994]; LMNB1 (IntAct) [PMID 28877994]; LMO7 (IntAct) [PMID 28877994]; LRPAP1 (IntAct) [PMID 28877994]; LRPPRC (IntAct) [PMID 28877994]; LRRC59 (IntAct) [PMID 28877994]; LSM10 (BIND/HPRD) [PMID 10207079]; LSM11 (IntAct) [PMID 28877994]; LSM14A (IntAct) [PMID 28877994]; LUZP1 (IntAct) [PMID 28877994]; MALSU1 (IntAct) [PMID 28877994]; MAP4 (IntAct) [PMID 28877994]; MAP7D2 (IntAct) [PMID 28877994]; MAPK1 (IntAct) [PMID 28877994]; MAPK14 (IntAct) [PMID 28877994]; MARCKS (IntAct) [PMID 28877994]; MARCKSL1 (IntAct) [PMID 28877994]; MATR3 (IntAct) [PMID 28877994]; MCM3 (IntAct) [PMID 28877994]; MCM5 (IntAct) [PMID 28877994]; MDH1 (IntAct) [PMID 28877994]; MDH2 (IntAct) [PMID 28877994]; MED4 (IntAct) [PMID 28877994]; MEPCE (BioGRID) [PMID 29845934]; MFGE8 (IntAct) [PMID 28877994].
SLBP interacts with MICALL1 (IntAct) [PMID 28877994]; MIF4GD (IntAct/BioGRID) [PMID 23286197, 23804756, 27773672]; MISP (IntAct) [PMID 28877994]; MOCOS (IntAct) [PMID 28877994]; MOV10 (IntAct) [PMID 28877994]; MPRIP (IntAct) [PMID 28877994]; MSI2 (IntAct) [PMID 28877994]; MTSS2 (BioGRID) [PMID 33961781]; MTUS1 (IntAct) [PMID 28877994]; MTUS2 (IntAct) [PMID 28877994]; MVP (IntAct) [PMID 28877994]; MYC (BioGRID) [PMID 35013218]; MYCN (BioGRID) [PMID 35013218]; MYH9 (IntAct) [PMID 28877994]; MYL12B (IntAct) [PMID 28877994]; MYL6 (IntAct) [PMID 28877994]; MYO18A (IntAct) [PMID 28877994]; MYO1B (IntAct) [PMID 28877994]; MYO1D (IntAct) [PMID 28877994]; MYO6 (IntAct) [PMID 28877994]; MYOF (IntAct) [PMID 28877994]; NACA (IntAct) [PMID 28877994]; NAGK (IntAct) [PMID 28877994]; NAP1L1 (IntAct) [PMID 28877994]; NAPA (IntAct) [PMID 28877994].
SLBP interacts with NAPG (IntAct) [PMID 28877994]; NCBP1 (IntAct/BioGRID) [PMID 27773672, 28118078, 28877994]; NCL (IntAct) [PMID 28877994]; NDE1 (IntAct) [PMID 28877994]; NDOR1 (BioGRID) [PMID 33961781]; NDUFS2 (IntAct) [PMID 28877994]; NECAP1 (IntAct) [PMID 28877994]; NHERF2 (IntAct) [PMID 28877994]; NPM1 (IntAct) [PMID 28877994]; NSF (IntAct) [PMID 28877994]; NUDC (IntAct) [PMID 28877994]; NUFIP2 (IntAct) [PMID 28877994]; NUMB (IntAct) [PMID 28877994]; NWD1 (IntAct) [PMID 28877994]; OAS1 (IntAct) [PMID 28877994]; OAT (IntAct) [PMID 28877994]; OCLN (IntAct) [PMID 28877994]; OCRL (IntAct) [PMID 28877994]; OGT (IntAct) [PMID 28877994]; OLA1 (IntAct) [PMID 28877994]; OSBPL8 (IntAct) [PMID 28877994]; OTUB1 (BioGRID) [PMID 33961781]; P4HA3 (IntAct/BioGRID) [PMID 28514442, 33961781]; P4HB (IntAct) [PMID 28877994]; PA2G4 (IntAct) [PMID 28877994].
SLBP interacts with PABPC1 (IntAct) [PMID 28877994]; PACSIN2 (IntAct) [PMID 28877994]; PAICS (IntAct) [PMID 28877994]; PALM (IntAct) [PMID 28877994]; PALM2AKAP2 (IntAct) [PMID 28877994]; PALM3 (IntAct) [PMID 28877994]; PALS1 (IntAct) [PMID 28877994]; PATL1 (IntAct) [PMID 28877994]; PAWR (IntAct) [PMID 28877994]; PBXIP1 (IntAct) [PMID 28877994]; PCBP1 (IntAct) [PMID 28877994]; PCBP2 (IntAct) [PMID 28877994]; PCNA (IntAct) [PMID 28877994]; PCYT1A (IntAct) [PMID 28877994]; PDHA1 (IntAct) [PMID 28877994]; PDLIM1 (IntAct) [PMID 28877994]; PDLIM2 (IntAct) [PMID 28877994]; PGD (IntAct) [PMID 28877994]; PGK1 (IntAct) [PMID 28877994]; PHB2 (IntAct) [PMID 28877994]; PHGDH (IntAct) [PMID 28877994]; PICALM (IntAct) [PMID 28877994]; PIK3C2A (IntAct) [PMID 28877994]; PLBD1 (IntAct) [PMID 28877994]; PLEKHA7 (IntAct) [PMID 28877994].
SLBP interacts with PLEKHG3 (IntAct) [PMID 28877994]; PLIN3 (IntAct) [PMID 28877994]; PLS1 (IntAct) [PMID 28877994]; PLS3 (IntAct) [PMID 28877994]; PNN (IntAct) [PMID 28877994]; POLDIP2 (IntAct) [PMID 28877994]; PON2 (IntAct) [PMID 28877994]; POTEE (IntAct) [PMID 28877994]; PPA1 (IntAct) [PMID 28877994]; PPL (IntAct) [PMID 28877994]; PPME1 (IntAct) [PMID 28877994]; PPP1CA (IntAct) [PMID 28877994]; PPP1CB (IntAct) [PMID 28877994]; PPP1R12A (IntAct) [PMID 28877994]; PPP1R9B (IntAct) [PMID 28877994]; PPP2CB (IntAct) [PMID 28877994]; PPP2R1A (IntAct) [PMID 28877994]; PRKACA (IntAct) [PMID 28877994]; PRKAG1 (IntAct) [PMID 28877994]; PRMT1 (IntAct) [PMID 28877994]; PRMT5 (IntAct) [PMID 28877994]; PROCR (IntAct) [PMID 28877994]; PRPSAP2 (IntAct) [PMID 28877994]; PRSS8 (IntAct) [PMID 28877994]; PSMC5 (IntAct) [PMID 28877994].
SLBP interacts with PSMC6 (IntAct) [PMID 28877994]; PSMD11 (IntAct) [PMID 28877994]; PSMD13 (IntAct) [PMID 28877994]; PSMD6 (IntAct) [PMID 28877994]; PSMD7 (IntAct) [PMID 28877994]; PTBP1 (IntAct) [PMID 28877994]; PTGER4 (IntAct/BioGRID) [PMID 28298427]; PURA (IntAct) [PMID 28877994]; QARS1 (IntAct) [PMID 28877994]; QPRT (IntAct) [PMID 28877994]; RAE1 (IntAct) [PMID 28877994]; RAI14 (IntAct) [PMID 28877994]; RALBP1 (IntAct) [PMID 28877994]; RALY (IntAct) [PMID 28877994]; RARS1 (IntAct) [PMID 28877994]; RBBP5 (IntAct) [PMID 28877994]; RBM4 (IntAct) [PMID 28877994]; RC3H1 (BioGRID) [PMID 30209976]; RC3H2 (BioGRID) [PMID 30209976]; RCN1 (IntAct) [PMID 28877994]; RDX (IntAct) [PMID 28877994]; REPS1 (IntAct) [PMID 28877994]; RFC4 (IntAct) [PMID 28877994]; RNH1 (IntAct) [PMID 28877994]; RP2 (IntAct) [PMID 28877994].
SLBP interacts with RPL4 (IntAct) [PMID 28877994]; RPL5 (IntAct) [PMID 28877994]; RPL6 (IntAct) [PMID 28877994]; RPLP0 (IntAct) [PMID 28877994]; RPN1 (IntAct) [PMID 28877994]; RPRD1B (IntAct) [PMID 28877994]; RPSA (IntAct) [PMID 28877994]; RRBP1 (IntAct) [PMID 28877994]; RSPRY1 (IntAct) [PMID 28877994]; RTF2 (IntAct) [PMID 28877994]; SAFB (IntAct) [PMID 28877994]; SDC4 (IntAct) [PMID 28877994]; SEC13 (IntAct) [PMID 28877994]; SEC23A (IntAct) [PMID 28877994]; SEC23B (IntAct) [PMID 28877994]; SEC24C (IntAct) [PMID 28877994]; SEH1L (IntAct) [PMID 28877994]; SEMA7A (IntAct) [PMID 28877994]; SEPHS1 (IntAct) [PMID 28877994]; SEPTIN2 (IntAct) [PMID 28877994]; SEPTIN7 (IntAct) [PMID 28877994]; SERPINB1 (IntAct) [PMID 28877994]; SERPINH1 (IntAct) [PMID 28877994]; SET (IntAct) [PMID 28877994]; SETD1A (IntAct) [PMID 28877994].
SLBP interacts with SF1 (IntAct) [PMID 28877994]; SF3B1 (BioGRID) [PMID 27203182]; SFPQ (IntAct) [PMID 28877994]; SGF29 (IntAct) [PMID 28877994]; SGTA (IntAct) [PMID 28877994]; SH3GL1 (IntAct) [PMID 28877994]; SH3KBP1 (IntAct) [PMID 28877994]; SHKBP1 (IntAct) [PMID 28877994]; SIPA1L3 (IntAct) [PMID 28877994]; SKP1 (BioGRID) [PMID 27773672]; SLC2A1 (IntAct) [PMID 28877994]; SLC2A3 (IntAct) [PMID 28877994]; SLC3A2 (IntAct) [PMID 28877994]; SMN1 (IntAct) [PMID 28877994]; SMN2 (IntAct) [PMID 28877994]; SMPDL3B (IntAct) [PMID 28877994]; SMTN (IntAct) [PMID 28877994]; SNRNP40 (BioGRID) [PMID 37689310]; SNRNP70 (IntAct/BioGRID) [PMID 28877994, 29802200]; SNW1 (IntAct) [PMID 28877994]; SNX9 (IntAct) [PMID 28877994]; SORBS1 (IntAct) [PMID 28877994]; SORBS2 (IntAct) [PMID 28877994]; SORBS3 (IntAct) [PMID 28877994]; SORD (IntAct) [PMID 28877994].
SLBP interacts with SPECC1 (IntAct) [PMID 28877994]; SPECC1L (IntAct) [PMID 28877994]; SPIN1 (BioGRID) [PMID 33961781]; SPINT1 (IntAct) [PMID 28877994]; SPSB4 (BioGRID) [PMID 33961781]; SPTAN1 (IntAct) [PMID 28877994]; SPTBN1 (IntAct) [PMID 28877994]; SQSTM1 (IntAct) [PMID 28877994]; SRC (IntAct) [PMID 28877994]; SRRM2 (IntAct) [PMID 28877994]; SRRT (IntAct) [PMID 28877994]; SRSF6 (BioGRID) [PMID 33961781]; SSB (IntAct) [PMID 28877994]; SSR1 (IntAct) [PMID 28877994]; STARD10 (IntAct) [PMID 28877994]; STOML2 (IntAct) [PMID 28877994]; STON2 (IntAct) [PMID 28877994]; STRAP (IntAct) [PMID 28877994]; STUB1 (IntAct) [PMID 28877994]; STX3 (IntAct) [PMID 28877994]; SUGP1 (IntAct) [PMID 28877994]; SUGT1 (IntAct) [PMID 28877994]; SYNCRIP (IntAct) [PMID 28877994]; SYNJ1 (IntAct) [PMID 28877994]; SYNPO (IntAct) [PMID 28877994].
SLBP interacts with TACC3 (IntAct/BioGRID) [PMID 26496610]; TALDO1 (IntAct) [PMID 28877994]; TARDBP (IntAct) [PMID 28877994]; TBC1D2 (IntAct) [PMID 28877994]; TBC1D4 (IntAct) [PMID 28877994]; TBL1XR1 (IntAct) [PMID 28877994]; TBL2 (IntAct) [PMID 28877994]; TCEA1 (IntAct) [PMID 28877994]; TCOF1 (IntAct) [PMID 28877994]; TFG (IntAct) [PMID 28877994]; TFRC (IntAct) [PMID 28877994]; THG1L (IntAct) [PMID 28877994]; THOC6 (IntAct) [PMID 28877994]; TIMM50 (IntAct) [PMID 28877994]; TJP1 (IntAct) [PMID 28877994]; TJP2 (IntAct) [PMID 28877994]; TJP3 (IntAct) [PMID 28877994]; TMEM43 (IntAct) [PMID 28877994]; TMOD1 (IntAct) [PMID 28877994]; TMOD3 (IntAct) [PMID 28877994]; TMPO (IntAct) [PMID 28877994]; TNKS1BP1 (IntAct) [PMID 28877994]; TNRC6A (IntAct) [PMID 28877994]; TNRC6B (IntAct) [PMID 28877994]; TOM1 (IntAct) [PMID 28877994].
SLBP interacts with TOMM40 (IntAct) [PMID 28877994]; TPM1 (IntAct) [PMID 28877994]; TRIM28 (IntAct) [PMID 28877994]; TRIOBP (IntAct) [PMID 28877994]; TUBA1B (IntAct) [PMID 28877994]; TUFM (IntAct) [PMID 28877994]; TULP3 (BioGRID) [PMID 33187986]; TUT7 (BioGRID) [PMID 27773672]; TWF1 (IntAct) [PMID 28877994]; TWF2 (IntAct) [PMID 28877994]; UACA (IntAct) [PMID 28877994]; UBB (IntAct) [PMID 28877994]; UBXN1 (IntAct) [PMID 28877994]; UNC45A (IntAct) [PMID 28877994]; UPF1 (IntAct/DIP/BioGRID) [PMID 16086026, 27773672, 28118078]; UPF2 (DIP) [PMID 16086026]; USP5 (IntAct) [PMID 28877994]; USP7 (IntAct) [PMID 28877994]; USP8 (HPRD) [PMID 10982817]; UTP4 (BioGRID) [PMID 34079125]; VCL (IntAct) [PMID 28877994]; VCP (IntAct) [PMID 28877994]; VIL1 (IntAct) [PMID 28877994]; VPS26A (IntAct) [PMID 28877994]; VPS37B (IntAct) [PMID 28877994].
SLBP interacts with VTA1 (IntAct) [PMID 28877994]; WDR1 (IntAct) [PMID 28877994]; WDR18 (IntAct) [PMID 28877994]; WDR5 (IntAct) [PMID 28877994]; WDR77 (IntAct) [PMID 28877994]; WDR82 (IntAct) [PMID 28877994]; XRCC1 (IntAct) [PMID 28877994]; XRCC5 (IntAct) [PMID 28877994]; XRCC6 (IntAct) [PMID 28877994]; XRN1 (IntAct) [PMID 28877994]; XRN2 (IntAct) [PMID 28877994]; YAP1 (IntAct) [PMID 28877994]; YBX1 (IntAct) [PMID 28877994]; YES1 (IntAct) [PMID 28877994]; YWHAE (IntAct) [PMID 28877994]; ZBED1 (IntAct) [PMID 28877994]; ZCCHC3 (IntAct) [PMID 28877994]; ZFC3H1 (IntAct/BioGRID) [PMID 28514442, 33961781]; ZNF473 (IntAct/BioGRID/HPRD) [PMID 11782445]; ZNF703 (IntAct) [PMID 28877994]; ZRANB1 (BioGRID) [PMID 35944360].
SLBP is in a complex with MIF4GD (IntAct) [PMID 14681455, 18927579, 23804756, 24617759, 29212286].